Organism: Canis lupus familiaris
Source: Gene Ontology annotations
Aspect: cellular component
Evidence codes: IEA electronic annotation

Genes annotated directly (2):
- TAS1R2: part of, IEA
- TAS1R3: part of, IEA

GO term: sweet taste receptor complex
A protein complex which is capable of sweet taste receptor activity.
Identifier: GO:1903767
Parent terms: is a taste receptor complex
